# detection of triacyl bacterial lipopeptide (GO:0042495)

Organism: Mus musculus
Source: miEAA, GO Annotations indirect mature

microRNAs (1):
mmu-miR-124-3p
